Organism: Rattus norvegicus
Source: Gene Ontology annotations
Aspect: biological process
Evidence codes: IDA direct assay; IEA electronic annotation; ISO sequence orthology

Genes annotated directly (1):
- Baat: involved in, IDA PMID:12951368; IDA PMID:624713; IEA; ISO

GO term: bile acid conjugation
The process in which bile acids are covalently linked to taurine or glycine.
Identifier: GO:0002152
Parent terms: is a bile acid metabolic process
